Organism: Mus musculus
Source: Gene Ontology annotations
Aspect: biological process
Evidence codes: ISO sequence orthology

Genes annotated directly (1):
- Grip1 (glutamate receptor interacting protein 1): involved in, ISO

GO term: regulation of synaptic scaling
A process that modulates synaptic scaling. Synaptic scaling is a form of synaptic plasticity, which entails uniform adjustments in the strength of all synapses on a cell in response to prolonged changes in the electrical activity of the cell.
Identifier: GO:0150092
Parent terms: is a regulation of synaptic plasticity
